# Idiopathic Pulmonary Fibrosis

Organism: Homo sapiens
Source: Comparative Toxicogenomics Database

Marker or mechanism genes (19):
- FAM13A (family with sequence similarity 13 member A): PMID 23583980
- YTHDF1 (YTH N6-methyladenosine RNA binding protein F1): PMID 37742376
- ATP11A (ATPase phospholipid transporting 11A): PMID 23583980
- RTEL1 (regulator of telomere elongation helicase 1): PMID 25848748
- MUC5B (mucin 5B, oligomeric mucus/gel-forming): PMID 23583980
- DSP (desmoplakin): PMID 23583980
- DPP9 (dipeptidyl peptidase 9): PMID 23583980
- GPER1 (G protein-coupled estrogen receptor 1): PMID 30165855
- SFTPC (surfactant protein C): OMIM 178500
- STN1 (STN1 subunit of CST complex): PMID 23583980
- WNT5A (Wnt family member 5A): PMID 28726637
- ST14 (ST14 transmembrane serine protease matriptase): PMID 26599507
- TERC (telomerase RNA component): PMID 17392301, 17460043, 23535734
- SFTPA2 (surfactant protein A2): OMIM 178500
- ESR1 (estrogen receptor 1): PMID 30165855
- TNF (tumor necrosis factor): PMID 8473757
- STAT3 (signal transducer and activator of transcription 3): PMID 30481203
- TERT (telomerase reverse transcriptase): PMID 17392301, 17460043, 23535734, 23583980, 30203795
- PARN (poly(A)-specific ribonuclease): PMID 25848748

Therapeutic target genes (4):
- CCL12: PMID 28434932
- HIF1A (hypoxia inducible factor 1 subunit alpha): PMID 28434932
- MMP3 (matrix metallopeptidase 3): PMID 28434932
- PLAU (plasminogen activator, urokinase): PMID 18491991

Identifier: MESH:D054990
